GO term: integrin alpha4-beta7 complex
Species: Xenopus tropicalis
Database: Gene Ontology annotations
Description: An integrin complex that comprises one alpha4 subunit and one beta7 subunit.
Identifier: GO:0034669
Synonyms: alpha4-beta7 integrin complex
Parent terms: is a integrin complex
Aspect: cellular component
Evidence codes: IBA biological aspect of ancestor

Genes annotated directly (1):
- itga4 (integrin subunit alpha 4): part of, IBA
